trichothiodystrophy 4, nonphotosensitive
Homo sapiens, GenCC gene-disease validity submissions

Identifier: MONDO:0021013

Genes (1):
- MPLKIP (M-phase specific PLK1 interacting protein): strong (autosomal recessive, Genomics England PanelApp); strong (autosomal recessive, Labcorp Genetics (formerly Invitae)) PMID:15645389 PMID:16977596; definitive (autosomal recessive, G2P); strong (autosomal recessive, PanelApp Australia) PMID:15645389 PMID:16977596
